GO term: grooming behavior
Species: Bos taurus
Database: Gene Ontology annotations
Description: The specific behavior of an organism relating to grooming, cleaning and brushing to remove dirt and parasites.
Identifier: GO:0007625
Synonyms: grooming behaviour
Parent terms: is a behavior
Aspect: biological process
Evidence codes: IEA electronic annotation

Genes annotated directly (1):
- SLC1A1 (solute carrier family 1 member 1): involved in, IEA
